poly-ADP-D-ribose binding
Macaca mulatta, Gene Ontology annotations

Binding to polymeric ADP-D-ribose, a polymer that is composed of poly-ADP-D-ribose units linked through 1,2-glycosidic bonds at the ribose ring.

Identifier: GO:0072572
Synonyms: pADPr binding
Parent terms: is a carbohydrate derivative binding
Aspect: molecular function
Evidence codes: IBA biological aspect of ancestor; IEA electronic annotation

Genes annotated directly (5):
- APLF (aprataxin and PNKP like factor): enables, IEA
- HPF1 (histone PARylation factor 1): enables, IEA; IBA
- PARP2 (poly(ADP-ribose) polymerase 2): enables, IEA
- RNF146 (ring finger protein 146): enables, IBA; IEA
- XRCC1 (X-ray repair cross complementing 1): enables, IEA
